Transcription factor: ZNF16 (zinc finger protein 16)
Species: Homo sapiens
Database: ChEA3 tissue library, lung
Content: genes co-expressed with the factor in samples of this tissue

Co-expressed genes (300):
C17orf75, NR1I3, DGKB, TMEM105, PRSS40A, MDS2, GUSBP5, CTD-3006G17.2, KCNA7, DMC1, ARIH2OS, PSTK, CCL28, RP11-345J4.5, RINL, ANAPC15, C2orf81, HSCB, METTL6, ARHGAP42P5, RP11-744K17.8, ARL5C, ZNF766, TERB1, SLC17A7,
TERB2, MPLKIP, ZIK1P1, WDR12, FRG1HP, CDH8, TMSB4XP8, A1BG, MCPH1, RBM4, NUDCD2, ZFP82, ZNF555, PCDH11X, B3GALT1, PPIL3, AL049794.1, TMEM192, ZNF665, TRAPPC5, ZNF576, HRG, CYP4F30P, RPL30P5, RP11-466F5.6,
MAD2L1BP, PAAF1, PNLIPRP1, MRLN, PTPN2, AC004967.7, ZNF169, TPO, CTC-281F24.3, MYOM3, ZKSCAN3, ELAC1, SLC22A11, ZNF557, RP11-20O24.4, SLC7A14, SERPINA10, ZNF527, ZNF639, AC007325.1, RP11-298A10.1, ZNF669, LPAL2, SLC36A2, RP11-551L14.4,
RP11-114G11.3, ASMT, RABEPK, SRGAP3, PRR23C, RPL3P7, CCDC127, EVX2, PSMD9, TMEM191C, TM4SF19-DYNLT2B, LAIR2, ANKLE1, CCDC150, HAUS8, SLC25A53, CYP1A2, GUSBP3, HSPE1P2, RP11-606M12.1, ZNF571, ADAM1B, PMP2, RP11-775L16.1, NDUFAF5,
SWSAP1, LETM2, ZKSCAN7, CRYBB2P1, UBIAD1, GPR26, ZNF549, PCDHA9, RP11-111M22.2, OPRD1, RPS3AP26, TYW5, MRPS11, CMC2, ALDH1L1, PIGP, ZNF250, NOTO, GPR63, CDH18, TSPYL3, RPS15P5, PRR19, ELOC, CMSS1,
NME7, CEACAM22P, EEF1GP3, ZNF585A, STRC, SLC12A3, GFRAL, PLEKHD1, ZNF568, MT2P1, PTRH1, ZNF7, RPL23AP61, VWA5B1, KCNC2, ZNHIT3, RP11-231P20.2, PSMB9, MS4A4E, RP5-1000K24.2, CFAP107, ATCAY, RP11-307A17.2, IGHVII-30-43, MLANA,
ZNF558, XKR9, ETFB, IMMP1L, WBP2NL, RP11-465B22.3, ZBTB3, AC027612.3, NOS2P3, DNTTIP2, ALKBH4, EXOSC1, MIMS1, NECTIN4-AS1, CLDND1, MGAT4EP, RP11-738O11.13, UNC119, PKD1L2, ZNF556, RPL21P11, AL353662.1, ZNF157, MITD1, AC004813.1,
ISCA2, AC073333.1, LRMDA, CYP20A1, RP1L1, RP11-583F2.1, TERF1, RPL23AP15, RP5-1174J21.1, METTL2A, PIGBOS1, SPC25, GALNTL5, PCDHA10, AC073072.1, GTF2IP7, MCF2L2, KCNMB3, CYP27C1, ZNF71, CCDC167, RP11-20O24.1, RP11-50D9.1, SLC13A5, ZNF385C,
CRACR2A, FLG2, IYD, ABHD12B, DNAJC17, SLC22A24, EMC4, RPL23AP41, TPTE2P2, ESCO1, TRIM64B, COX4I1P2, ZCCHC4, TRIM73, ARHGDIG, RMC1, ZNF716, FBXO43, RGS9, DHODH, ZNF20, DPM3, TUNAR, RPL29P12, SLC10A1,
PIWIL1, SPATA33, XRCC6P1, NDUFA9, TPH2, POU6F2, SEH1L, CTD-2623N2.3, ENPP6, CENPM, EIF4E, ZNF225, ZNF835, RP11-382D8.5, CTD-2036J7.1, MS4A5, UQCRFS1P1, ZNF736P1Y, XKR5, AC080002.1, ZSCAN22, NTMT1, SS18L2, CFAP96, AC131263.1,
RP11-585K6.2, ORC6, RP11-97F8.1, AC027612.1, TBC1D31, DEFB133, C1orf167, RPL21P17, RPS3P1, GRIN2B, ZNF547, ZNF383, ZNF773, TCF23, HLA-L, OTUD7A, KLF2P1, PSMG4, ATP1A4, KRT42P, CABP1, RP11-113K21.1, CEP43, GABPB1, RP1-274L7.4,
AC007387.2, AC109486.1, SMCO1, GYG2P1, MPV17, MTO1, ZNF713, BNIP3P28, FAM221A, ZSCAN16, METTL23, TCAF2, CTD-2547L16.3, CH17-60O17.11, IGHVII-44-2D, RP5-882O7.1, TYRO3, LPO, AC066692.3, ZNF480, RP5-859M6.1, TSLIG3C, KCNJ14, REDIC1, PPP2R2B
